Organism: Homo sapiens
Source: miEAA, NPInter precursor

microRNAs (4):
hsa-mir-148a, hsa-mir-320a, hsa-mir-6807, hsa-mir-6838

microRNA set: NAT9
